# artery morphogenesis

Organism: Mus musculus
Source: miEAA, miRPathDB GO Biological process mature

microRNAs (1):
mmu-miR-211-5p
